Relations of Homo sapiens C22orf15 in MSigDB transcription factor motif sets, through Pathway Commons

C22orf15 has its expression controlled by ETS1; ETS2; FOXF2.